Organism: Mus musculus
Source: Mouse Genome Informatics, Mammalian Phenotype annotations of single-gene genotypes

Genes whose perturbation gives this phenotype (18):
- Ago2 (argonaute RISC catalytic subunit 2): Ago2<Gt(XE344)Byg>/Ago2<tm2Ghan> PMID:20424607
- Ccnc (cyclin C): Ccnc<tm1.2Pisc>/Ccnc<tm1.2Pisc> PMID:25344755
- Cdh1 (cadherin 1): Cdh1<tm1.1Mpst>/Cdh1<tm1.1Mpst> PMID:20652949
- Csf2 (colony stimulating factor 2 (granulocyte-macrophage)): Csf2<tm1Ard>/Csf2<tm1Ard> PMID:9915988
- Ddx11 (DEAD/H box helicase 11): Ddx11<tm1Jiml>/Ddx11<tm1Jiml> PMID:17611414
- Dlk1 (delta like non-canonical Notch ligand 1): Dlk1<tm1.2Jvs>/Dlk1<+> PMID:23059197
- Egfr (epidermal growth factor receptor): Egfr<Vel>/Egfr<Vel> PMID:15020428
- Elavl1 (ELAV like RNA binding protein 1): Elavl1<tm1.2Dkon>/Elavl1<tm1.2Dkon> PMID:19307312
- Fzr1 (fizzy and cell division cycle 20 related 1): Fzr1<tm1.1Mama>/Fzr1<tm1.1Mama> PMID:18552834
- Gab1 (growth factor receptor bound protein 2-associated protein 1): Gab1<tm1Thir>/Gab1<tm1Thir> PMID:10779359
- Hoxa13 (homeobox A13): Hoxa13<tm1.1Mrc>/Hoxa13<tm1.1Mrc> PMID:18483557
- Myc (Myc proto-oncogene, bHLH transcription factor): Myc<tm1Atp>/Myc<tm1Atp> PMID:18550708
- Paxip1 (PAX interacting (with transcription-activation domain) protein 1): Paxip1<L5Jcs4>/Paxip1<L5Jcs4> PMID:18710940
- Pcgf6 (polycomb group ring finger 6): Pcgf6<tm1.2Hko>/Pcgf6<tm1.2Hko> PMID:28304275
- Pparg (peroxisome proliferator activated receptor gamma): Pparg<tm1Tka>/Pparg<tm1Tka> PMID:10549291
- Ttpa (tocopherol (alpha) transfer protein): Ttpa<tm1Hsz>/Ttpa<tm1Hsz> PMID:11076932
- Usp22 (ubiquitin specific peptidase 22): Usp22<Gt(RRS377)Byg>/Usp22<Gt(RRS377)Byg> PMID:30718289
- Zfp36l1 (zinc finger protein 36, C3H type-like 1): Zfp36l1<tm1Pjb>/Zfp36l1<tm1Pjb> PMID:15226444

Phenotype: placental labyrinth hypoplasia
decrease in the number of normal cells in normal arrangement in the placental labyrinth, typically resulting in decreased size
Identifier: MP:0001715
Synonyms: hypoplasia of labyrinth; hypoplastic labyrinth; hypoplastic placental labyrinth
Parent terms: is a decreased placental labyrinth size
